Organism: Rattus norvegicus
Source: Rat Genome Database disease ontology annotations
Evidence codes: ISO sequence orthology

Genes annotated directly (1):
- Rax (retina and anterior neural fold homeobox): ISO from CTD; ISO from OMIM; ISO from ClinVar PMID:22736936

Disease: syndromic microphthalmia 16
An isolated microphthalmia that is characterized by bilateral severe microphthalmia or anophthalmia with variable presence of midline defects, including cleft lip and palate, absence of frontal and/or sphenoidal sinuses, and absent pituitary gland and that has material basis in compound heterozygous mutation in the RAX gene on chromosome 18q21.
Identifier: DOID:0060842
Synonyms: isolated microphthalmia 3; MCOP3; RAX-related condition
Parent terms: is a autosomal recessive disease; is a syndromic microphthalmia; is a isolated microphthalmia
